Disease: heart valve disease
Species: Drosophila melanogaster
Database: Alliance of Genome Resources disease annotations
Description: A heart disease involving one or more of the four valves of the heart (the aortic and mitral valves on the left and the pulmonary and tricuspid valves on the right).
Identifier: DOID:4079
Synonyms: heart valve diseases; Valvular Heart Disease; Valvular Heart Diseases
Parent terms: is a heart disease
Child terms with annotated genes: tricuspid valve disease (2); rheumatic heart disease (18); pulmonary valve disease (24); mitral valve disease (29); aortic valve disease (145); Heart Valve Prolapse (25); Cardiac Valvular Dysplasia (2)
Evidence codes: IEA electronic annotation

Associated genes (10):
- mav (maverick): implicated via orthology, IEA based on NODAL (Hsa)
- Ance-5 (Ance-5): implicated via orthology, IEA based on ACE (Hsa)
- 5-HT2B (5-hydroxytryptamine (serotonin) receptor 2B): implicated via orthology, IEA based on Htr2b (Rno)
- Ance-2 (Ance-2): implicated via orthology, IEA based on ACE (Hsa)
- Ance-3 (Ance-3): implicated via orthology, IEA based on ACE (Hsa)
- Ance-4 (Ance-4): implicated via orthology, IEA based on ACE (Hsa)
- Ance (Angiotensin converting enzyme): implicated via orthology, IEA based on ACE (Hsa)
- Acer (Angiotensin-converting enzyme-related): implicated via orthology, IEA based on ACE (Hsa)
- Pgant5 (Polypeptide N-Acetylgalactosaminyltransferase 5): implicated via orthology, IEA based on Galnt1 (Mmu)
- arr (arrow): marker via orthology, IEA based on LRP5 (Hsa)

Further genes annotated to more specific terms (180):
Act57B, Act87E, Act88F, Actbeta, Ant2, Atg6, bt, bves, Ca-alpha1D, Ca-beta, CalpA, CalpB, Cam, CanA-14F, CanA1, Ccn, CG10903, CG11035, CG13018, CG13950, CG14740, CG14866, CG18528, CG31715, CG32281,
CG3764, CG3803, CG3862, CG42376, CG7423, CG7560, CG8545, CG9010, cher, Cirl, CLIP-190, Corin, COX6B, csw, CtsL1, CtsL4, Cyp303a1, Cyp304a1, Cyp305a1, Cyp4d8, Cyt-b5-r, Dad, daw, Dcp-1, Decay,
Dhc1, Dip-C, dlg1, Drice, ds, DZIP1, Egfr, Egm, eIF4H1, eIF4H2, Eno, Fhos, flr, fw, fz3, Gapdh1, Gapdh2, Gel, H15, Hey, Hira, Ho, Hr96, Hsp60A, Hsp60B,
Hsp60C, Hsp60D, hth, InR, jar, Jarid2, jp, kdn, kl-3, Lam, LamC, Lamp1, lectin-24A, lectin-46Cb, Lgr1, LIMK1, Lztr1, mbc, Mhc, mid, Mks1, Mlc-c, Mlc1, Mlc2, Mlp84B,
MnM, N, ND-49, ND-49L, ND-B14.5A, ND-B14.5AL, nec, Nf1, NFAT, nompB, Nos, Nsun5, Octbeta2R, Octbeta3R, Orai, org-1, pan, ph-d, ph-p, phtm, Pld, pnr, Pp2B-14D, Ptp61F, pug,
Pvr, qua, Raf, Ras85D, RfC3, RfC4, RNaseZ, Scox, SdhD, Sec10, Ser, sesB, shu, SNF4Agamma, Snmp1, Snmp2, Sos, Sp1, Spn27A, Spn28B, Spn28Da, Spn28Db, Spn28F, Spn31A, Spn38F,
Spn42Dd, Spn43Aa, Spn47C, Spn53F, Spn55B, Spn88Ea, Spn88Eb, spo, spok, sqh, sr, Src42A, ss, Stim, Su(H), sxc, Tak1, Takl1, tfc, Timp, tin, tkv, Tm1, Tm2, twi,
up, ush, Vinc, wupA, zfh1
